Measles virus strain IP-3-CA: curated Gene Ontology annotations
Source: UniProt-GOA
Evidence codes: ISS sequence or structural similarity

host cell cytoplasm (cellular component, GO:0030430)
- N (Nucleoprotein): located in, ISS

host cell cytoplasmic vesicle (cellular component, GO:0044161)
- P/V/C (Protein C): located in, ISS

host cell nucleus (cellular component, GO:0042025)
- N: located in, ISS
- P/V/C: located in, ISS

host cell plasma membrane (cellular component, GO:0020002)
- M (Matrix protein): located in, ISS
